Pelvic Inflammatory Disease
Homo sapiens, Enrichr library MAGMA Drugs and Diseases

Set type: genes mapped to variants associated with a trait
Resource: https://github.com/nybell/drugsets/tree/main/DATA/GENESETS

Genes (10):
- ABCC1 (ATP binding cassette subfamily C member 1 (ABCC1 blood group))
- CYP1A2 (cytochrome P450 family 1 subfamily A member 2)
- CYP2C19 (cytochrome P450 family 2 subfamily C member 19)
- CYP2C9 (cytochrome P450 family 2 subfamily C member 9)
- CYP2D6 (cytochrome P450 family 2 subfamily D member 6 (gene/pseudogene))
- CYP3A4 (cytochrome P450 family 3 subfamily A member 4)
- MLNR (motilin receptor)
- NOS1 (nitric oxide synthase 1)
- TFPI (tissue factor pathway inhibitor)
- XDH (xanthine dehydrogenase)
